MRTO4
Homo sapiens, miEAA, miRTarBase mature

microRNAs (15):
- hsa-miR-125b-5p
- hsa-miR-1827
- hsa-miR-186-3p
- hsa-miR-3158-3p
- hsa-miR-3199
- hsa-miR-365a-5p
- hsa-miR-365b-5p
- hsa-miR-4470
- hsa-miR-4649-3p
- hsa-miR-5004-3p
- hsa-miR-5092
- hsa-miR-6789-3p
- hsa-miR-6878-3p
- hsa-miR-8052
- hsa-miR-98-5p
